# NONHSAG028658

Organism: Homo sapiens
Source: miEAA, NPInter mature

microRNAs (3):
- hsa-miR-369-3p
- hsa-miR-342-3p
- hsa-miR-377-3p
